Organism: Mus musculus
Source: MouseCyc, ConsensusPathDB

Genes (2):
- Aspg (asparaginase)
- Asrgl1 (asparaginase like 1)

Pathway: asparagine degradation I
